calcium-mediated signaling (GO:0019722)
Mus musculus, miEAA, GO Annotations indirect mature

microRNAs (91):
- mmu-let-7b-5p
- mmu-miR-105
- mmu-miR-106a-5p
- mmu-miR-1192
- mmu-miR-122-5p
- mmu-miR-124-3p
- mmu-miR-125b-5p
- mmu-miR-1264-3p
- mmu-miR-135a-5p
- mmu-miR-149-5p
- mmu-miR-150-5p
- mmu-miR-15a-5p
- mmu-miR-16-5p
- mmu-miR-17-5p
- mmu-miR-181a-5p
- mmu-miR-185-5p
- mmu-miR-190a-5p
- mmu-miR-1943-5p
- mmu-miR-1950
- mmu-miR-199a-5p
- mmu-miR-19a-3p
- mmu-miR-19b-3p
- mmu-miR-200b-3p
- mmu-miR-205-5p
- mmu-miR-20a-5p
- mmu-miR-210-3p
- mmu-miR-2139
- mmu-miR-217-5p
- mmu-miR-223-3p
- mmu-miR-24-3p
- mmu-miR-26a-5p
- mmu-miR-290a-5p
- mmu-miR-291a-3p
- mmu-miR-292a-5p
- mmu-miR-294-3p
- mmu-miR-295-3p
- mmu-miR-296-3p
- mmu-miR-297a-5p
- mmu-miR-297b-5p
- mmu-miR-297c-5p
- mmu-miR-298-5p
- mmu-miR-301b-3p
- mmu-miR-302a-3p
- mmu-miR-302b-3p
- mmu-miR-302d-3p
- mmu-miR-3065-5p
- mmu-miR-3081-3p
- mmu-miR-3082-3p
- mmu-miR-30e-5p
- mmu-miR-3110-5p
- mmu-miR-324-3p
- mmu-miR-324-5p
- mmu-miR-335-3p
- mmu-miR-340-5p
- mmu-miR-345-3p
- mmu-miR-3473a
- mmu-miR-3473c
- mmu-miR-34b-5p
- mmu-miR-351-5p
- mmu-miR-362-5p
- mmu-miR-377-3p
- mmu-miR-425-5p
- mmu-miR-466d-5p
- mmu-miR-466h-5p
- mmu-miR-466i-5p
- mmu-miR-466j
- mmu-miR-466k
- mmu-miR-466l-5p
- mmu-miR-466m-5p
- mmu-miR-466n-5p
- mmu-miR-471-3p
- mmu-miR-488-3p
- mmu-miR-495-3p
- mmu-miR-499-5p
- mmu-miR-5098
- mmu-miR-5101
- mmu-miR-5119
- mmu-miR-5125
- mmu-miR-5127
- mmu-miR-541-5p
- mmu-miR-654-3p
- mmu-miR-669m-5p
- mmu-miR-696
- mmu-miR-741-3p
- mmu-miR-743a-3p
- mmu-miR-743b-3p
- mmu-miR-758-3p
- mmu-miR-7b-5p
- mmu-miR-882
- mmu-miR-883b-5p
- mmu-miR-9-5p
